Organism: Homo sapiens
Source: miEAA, miRTarBase mature

microRNAs (7):
hsa-miR-1208, hsa-miR-193b-3p, hsa-miR-4705, hsa-miR-6760-3p, hsa-miR-759, hsa-miR-26a-5p, hsa-miR-1183

microRNA set: AMACR
